Organism: Mus musculus (genes given as human orthologs)
Source: Harmonizome dataset Allen Brain Atlas Adult Mouse Brain Tissue Gene Expression Profiles
Set type: tissue
Association: gene-tissue associations by differential expression of gene across tissues
Measurement: gene expression by in situ hybridization

High expression (197):
DDIAS, PPID, SRPX, FCER1A, YBX2, OR4E2, ALAS2, ADGRF1, GALNT9, PHF24, ATP6V0C, CYB5R4, CCAR2, CFAP251, DKK3, CORT, TBC1D24, HIVEP1, LOC100129924, FAM227B, TMEM74, EPHB6, DIP2B, TEX30, LDB2,
PPIL1, CDH11, PI15, SHBG, NLRC3, MYBL1, CHN1, SIRPB1, ELP5, DOC2A, LACTB2, HIGD1C, TOX, PYGM, VAMP5, BBS1, KIAA1217, SGTB, TRAK2, CDK2AP2, SULF2, PCNX2, ROCK2, IL11RA, TRIM32,
USPL1, DYNLL1, GNG12, CDIPT, LSM11, UBE2K, KRT80, ZNF365, STRBP, TMEM200A, SLCO1A2, DKKL1, TMEM63C, OR5I1, OR4N5, LAMC2, GALNT14, POLR2H, WDR48, ABCB6, MTERF2, CCDC185, SLC30A8, SYP, CLCN2,
ABHD17A, NDUFB9, ANG, SHISA5, CEL, CD34, TLE4, CYP17A1, ZSWIM4, NUDT17, SYNGR1, H2BW2, FAM117B, FER, CYP2C8, RNF186, GNL2, PPME1, LOC101928761, GRK6, MIA2, ARHGAP25, MYL4, POLL, SDK2,
NDST3, FABP3, JADE2, IMP4, CASP16P, COL12A1, NLGN1, ANXA7, STMN1, IGSF9B, DYDC2, NEB, C11orf68, GZF1, TBR1, MARS2, LRATD2, ART3, VIPR1, NXT1, SCAMP5, KLHDC3, CDH1, SPATA31F1, PTK2,
STRN4, MED13L, USF1, CDKL3, GRM3, CREG2, EIF4A1, CDON, MRPL38, DHX16, MARCHF9, TUBGCP2, GCFC2, MAP3K10, HCFC2, EID1, SH2D6, ATP5MK, NT5C, RAB39B, PRICKLE1, PGAM5, ALX4, GK5, CREBBP,
NLN, ZNF175, SLA, CHSY3, SSBP3, LTK, ASAP1, NDUFC2, HIP1R, CFAP299, METTL1, LDLRAD4, C4orf17, CD3G, RNF144A, RTN4RL2, PAPOLB, DMAC1, ROS1, PPP1R27, RDM1, NAT2, NOL4, SUSD5, ZYG11A,
GPR176, C4orf36, HERC4, SSTR4, ZNF260, KLHL34, IPO5, INTS15, FTH1, PCDHA6, SNAI3, CENPI, TFR2, UAP1, H2AC15, TSHR, FAM131B, LPCAT4, TAGAP, TOPORS, ADRA1D, B3GALT2

Low expression (294):
PDSS2, PTBP3, RAD9B, FKBP14, CMTM7, ACCS, IFT70A, IRGM, CFAP206, CIDEB, SLC41A3, SERPINA5, PRSS56, SDCBP2, SCGB3A2, ZBBX, BUB1, DCTD, CATSPERB, RPL12, DCPH1, WDSUB1, TTC12, EPX, TCAIM,
GGN, DNAAF2, CCRL2, GPX7, CARD9, SPRY1, SPAG1, TTLL3, DPM3, EPS8L3, SLC22A16, RGS1, MEP1B, LRRIQ4, CBY3, CLVS2, MEPE, GALM, GPR174, DHTKD1, PTGR2, ARHGAP22, C5, PTPN18, C12orf71,
RBM39, CCL28, TAF4B, NAGA, RRAD, GCKR, DCDC2, ZNF595, PNMA3, TACR3, CCL19, PRR15L, TMEM207, TRIB3, ANGPT1, DDB2, PPCS, LCA5L, ADAMTS12, LRRC8E, ABCC6, ANKRD2, NEK5, IL13RA2, MCEMP1,
FEZF1, FASLG, C3orf52, CARNS1, ITIH5, TRDN, GPC6, AOX1, SCARA5, FBRS, ABHD15, PARD6G, PHKB, UPP2, CACNG1, ART4, RENBP, RASA4, PRELP, CYSLTR1, TAAR5, CUL7, ARMH3, PCTP, NBR1,
CCDC137, NEDD1, HYAL3, CPA1, SOCS6, FGF20, LRMDA, TM4SF4, ZFAND5, CNTD1, TMCO4, ARG1, SDR9C7, ZCCHC4, FGF19, FMO5, DMRT3, HCRTR2, DMC1, ARHGAP24, C3, ZNF423, FOXD3, DPY19L4, TNK1,
RTEL1, CYSRT1, G3BP1, RNF222, TMPRSS6, RABL3, ADH1C, PIGV, RYK, ARL9, TMEM128, ERP27, ATP6V1B1, FGL2, IL24, PDE6D, A1CF, EFHD1, SLC29A1, SLC16A4, CRTAP, RNF207, ATAD2B, SEC31B, KIFC1,
PFDN2, CNDP1, MRPS5, ZNF608, SYVN1, MPPED2, C5AR1, TXNIP, CDH17, RWDD2B, GREB1, ABCG2, SLC22A12, CDC42EP5, NEK4, PTS, TRAF3IP3, TMPRSS11D, TRPC7, MAGEB5, SLC17A2, UNC13D, FGB, HAND1, BAZ2B,
NEK2, LOXL4, LAMA1, MZB1, AXL, ADGRE1, PTTG1IP, FRMD4A, APOE, CALB2, COX10, DLX1, NOD2, LCP1, RASSF8, RHOD, FOXO1, ZNF503, SLC22A8, FAM149B1, FAM178B, SGPP1, RCBTB2, PP2D1, INAVA,
LY96, NLRP5, ZNF598, IL15RA, SLC35E4, ALG9, BCL2L12, FN1, TCIM, COL11A1, SLAIN2, ALDH16A1, MMP11, FASTKD4, ZNF208, TAS2R4, AKTIP, DNAJC16, MKRN1, HTR7, ZBTB48, APOBEC4, ADH7, KCTD19, TPRG1L,
TSR3, PIPOX, PHOSPHO2, CNBD2, RPS13, ASPH, CLCA1, TEKT1, MGAM, ATP4A, CHAD, TBC1D4, RANBP10, MATN1, WDR18, CREB3L3, MPDU1, RGS10, P2RY13, MYBBP1A, PRELID2, SLC12A4, GPR156, EIF4EBP2, CD274,
MGARP, SLC33A1, ADAM2, CENPQ, ALPG, MCRIP2, SLC22A14, STAT5B, SBSN, GZMK, SH3BP1, TAP1, WDR55, PRR15, EMP3, TKFC, CPA6, TMEM120B, SERPING1, SMARCA2, NUP43, AGA, CIDEC, TAS2R1, ID4,
KCNJ16, DACH1, TPP1, APOA2, FGF1, TEKT4, CD8B, CRABP1, PALM2AKAP2, DERA, NAT1, NUP37, UBE2F, PLTP, CACNB2, CELA1, DBI, CD19, MPZL2

Set: cingulate cortex
A part of the brain situated in the medial aspect of the cortex. It is extended from the corpus callosum below to the cingulate sulcus above, at least anteriorly. (BRENDA Tissue and Enzyme Source Ontology, BTO_0003975)
